Gene set: lymphocyte (part 1 of 2)
Species: Homo sapiens
Database: Harmonizome dataset TISSUES Text-mining Tissue Protein Expression Evidence Scores
Description: Any of the colorless weakly motile cells originating from stem cells and differentiating in lymphoid tissue (as of the thymus or bone marrow) that are the typical cellular elements of lymph, include the cellular mediators of immunity, and constitute 20 to 30 percent of the white blood cells of normal human blood. (BRENDA Tissue and Enzyme Source Ontology, BTO_0000775)
Set type: tissue
Association: protein-tissue associations from automated text-mining of biomedical literature
Measurement: association by text-mining

Genes (5176):
CD4, IL2, FOXP3, HLA-B, CD19, CD79A, CD40, CD5, HLA-A, IL4, CD40LG, PRF1, NCAM1, TNF, CTLA4, CD86, CD69, CD80, IL2RA, ICAM1, HLA-C, TRAC, GZMB, CCR5, FASLG,
LCK, CD38, CSF2, THY1, IL10, B3GAT1, CD27, CD276, IFNA1, TGFB1, KLRK1, CCR7, BCL6, CD34, BCR, IL7R, TNFSF13B, TBX21, IL1B, CXCR3, MBP, CD7, HLA-DRB1, CD44, CD1D,
CD22, ITGAM, ITGAL, CXCL10, NELFCD, RAG2, B2M, IL6, PTPRC, CD58, CD68, TP53, CD83, IL17A, IL7, RAG1, CXCL9, AICDA, CCL3, KLRD1, INS, SELL, ALB, GATA3, KLRC1,
TLR9, HLA-E, BTK, ITGA4, PAX5, MOG, VCAM1, IL5, SYK, ERVW-1, STAT6, CCL2, CD247, IL1A, KLRB1, TLR4, STAT3, TFRC, IDO1, IL15, SRC, KLRA1P, TNFRSF18, NCR1, TNFRSF1A,
CASP3, ADA, CCR6, CD48, ITGAE, TIA1, CD79B, FYN, LYZ, STAT1, BCL2L1, PMEL, TLR2, CXCL12, CCL5, NFAT5, GZMA, ANXA5, STAT4, VAV1, CD52, CCL21, REL, CXCR5, IFNG,
CCND1, TNFSF10, CD33, CCL13, LTA, DNTT, CD70, AKT1, IRF4, HSPD1, OAT, LAMP1, CXCL13, JAK3, MICA, CD8B, BAX, CCL17, LYN, CASP8, MYD88, SH2D1A, TLR7, CRP, TNFSF9,
FUT4, IL3, CD2, CCL19, NOTCH1, LCP2, IGHV5-51, PAX2, PDLIM7, CCR2, BCL2, JUN, HLA-G, IGHV3-30, ATM, PTPN11, CD3G, CCL22, CCL4, CIITA, IGH, IL21, ALK, TCF3, ITK,
IL18, TNFRSF1B, KIR3DL1, FLT3, CCR3, TSPO, TLR3, FN1, KIR2DL1, CD209, PTPN3, MLANA, FCGR2B, SELE, GNLY, IGHV3-9, MADCAM1, BCL2L11, IL13, PNP, KIR3DL2, FCER2, HSPA4, LAG3, LAT,
CCL20, PLCG1, CD1C, PTPN12, CCR1, CXCL8, ACP3, CD72, KLRG1, CD8A, NFKBIA, DCT, PDCD1, ICAM3, PTPRD, MAGEA3, MALT1, TNFSF4, IL22, MRAP, TG, IFNB1, KIR2DL2, TF, MTOR,
CXCL11, CD28, JAK2, CD226, ALPG, TSLP, ALPP, ALPL, BCL10, HLA-DPB1, PARP1, TNFRSF13C, IGLV7-43, KIR2DL3, HPRT1, GNG8, DHDH, HRAS, IGHV4-39, CR1, MYC, KLRC2, ERBB2, KRAS, ASRGL1,
MUC1, HLA-DMA, NR3C1, ITGB2, TCL1A, CXCR4, CD3D, BTLA, MIF, CD1B, CDR2, CDKN2A, CD81, MPO, RBP3, AIRE, CD24, CD6, TAL1, MBTPS1, H2AC20, H2AC18, H2AC19, EBF1, RORC,
HLA-DRB5, FADD, LTBR, NT5E, CD244, RELB, LY75, ABL1, BLNK, CARTPT, CARD17P, DPP4, GRB2, EOMES, CR2, NT5C, APOBEC3G, JAK1, IRF1, POU2AF1, CDR1, SAG, SELP, CBL, MICB,
BIRC5, S1PR1, HBA2, PPBP, SOD2, AFF2, TAPBP, HBA1, IL2RG, RELA, MMP9, TYR, HLA-DRB4, CD37, SLAMF1, CD59, TNFSF8, LGALS1, IL12RB1, CD55, FOS, GLB1, TAT, ICAM2, CD9,
IFNA2, CD46, GCG, CABIN1, POMC, TYROBP, PDCD1LG2, LGALS9, BCL3, F8, MYO1G, TCHH, CCR8, CASP9, TRIAP1, XIAP, GYPC, CD163, CARS1, RUNX1, IL16, ICOSLG, CCL25, PRDM1, CCND2,
ETV6, LEF1, CCL4L1, GSTM1, PRKDC, LMO2, IL23A, CCL4L2, ACKR1, C3, ULBP1, CD74, CAT, PREB, PLCG2, SOCS3, CXCR6, GSTT4, GSTT1, FCGR1A, DCK, CHL1, ETS1, GAD2, MRC1,
HSP90B1, ITGA5, CCND3, EDA, NFATC2, CD160, PCNA, PIGA, GSTA2, CD274, DLL1, TMPO, CREB1, PTPN22, GSTA3, OSTC, GSTA1, CX3CR1, GSTA4, IL9, VIL1, WAS, H2AX, ULBP2, PRTN3,
SOCS1, PTEN, NFATC1, SLC6A7, CXCL1, HNF4A, FTH1, C5AR1, HDAC9, CSN1S1, LTF, SELPLG, AHR, MAPK8, RAE1, CALR, RASGRP1, CTSC, RBPJ, IL1RN, GLIS2, BIRC3, MDM2, WT1, FTL,
TNFSF18, NBPF10, TYK2, TRAF3, PTGDR2, AOC3, CDK2, CD200, CDKN1B, HLA-DQB3, IL4R, S100A9, PTGS2, CDK4, IGF1, APOE, TNFRSF14, ABCB1, NOS2, CXCL16, ITGA2, PHYH, ACTG1, CDKN1A, CDA,
SST, TERT, ZBTB7B, CCL27, TSHR, IL12B, FER, HSP90AA1, CCL8, SLC35B2, CXCR1, HMGB1, VEGFA, TNFRSF13B, CCL11, TRAF1, GOT2, BCL11B, GOT1, TLR1, FOXP2, XBP1, IFNGR1, CADM1, RFXANK,
CRLF2, PLEK, CX3CL1, RAC1, CTSS, DNAH8, CXCR2, RAC3, SIGLEC10, TXN, TGFB2, SPN, H3-3B, H3-3A, CD47, H3-7, CCL7, BST2, SOS1, XRCC1, ARG1, FCER1G, CALM1, IKZF1, FYB1,
NPS, IL27RA, GPR15, RNASE3, INSR, INPP5D, TLR5, AKAP17A, VIP, CARD11, G6PC2, UNC13D, SPIB, XRCC6, LGALS3, CALM3, CDH1, CALM2, PRKN, TARP, TNFRSF8, STAT5A, CD180, MYB, GPX1,
SPI1, ACTB, HLA-DQA1, TRAF6, CLEC4C, PRSS3, CDK6, ICOS, HLA-DQB1, EGFR, TIMD4, FOXP1, PLP1, CCL18, SLAMF6, IGHV4-34, TTR, NPM1, CCL1, CSF3, GUSB, SCARB2, UNG, FCGR3A, LILRB1,
AFP, CD36, GPX4, ITGAX, TLR8, LEP, KITLG, TK1, PPARG, ULBP3, PHB2, SRSF1, LAMP3, CD63, ACOT1, BACH2, KLHL27, LY6E, GPX5, PRL, IRF3, PIK3CD, TLX3, LPO, SKAP1,
TICAM2, SCARB1, DNMT3B, ACE, SIRPA, STAT5B, FCGR2A, BLK, CISH, LTB, NOD2, RNASEH2A, MAGEA1, TAC1, IL6R, WDR11, RUNX3, LYL1, IFNAR2, DECR1, RAF1, SPP1, TRIM37, MS4A1, F3,
LDLR, STIM1, ELANE, TXK, SATB1, EZR, MMP2, PDC, PRAME, HECA, PBX1, UNK, TPO, FOXN1, CNTN5, CENPV, ID2, STK16, IRF7, GZMK, GFI1, ZNF185, ERCC2, STX11, HBE1,
ORAI1, CD1E, PPIA, CD84, KCNN4, DNMT1, TIMP1, IL31, MX1, NRAS, RIGI, CXCL2, HP, LMNA, HBZ, PTPN6, TLX1, FUT7, EPCAM, TCF12, HPR, FKBP1A, MAP4K1, CSK, VDR,
MSN, PSMB10, CCNT1, CDC42, CSF1R, GAPDH, ZBTB16, P2RX7, LY9, SMAD3, MAPK14, EGR1, CYP1A1, TNFAIP3, NECTIN2, BATF, SEMA4D, ESR1, IRF5, FCRL4, SDC1, RB1, MKI67, SLC5A8, GJB6,
C1R, PTPA, ADRB2, MSH2, LAIR1, KLRF1, LIG4, BMI1, IVL, TNFSF14, NGFR, TNFRSF11B, NOTCH2, ID3, RAB27A, NGF, ESAM, NFKB2, MGAM, MS4A2, CD200R1, NUP214, TNFSF11, PDE4A, TIGIT,
HMOX1, GSK3B, DSG3, STAC, CDK9, HCK, TFDP3, IL27, NDUFA5, TRIM21, ITGA6, SLC3A2, NOTCH2NLA, PDCL, XCL1, ZHX2, EVPL, YY1, GIMAP5, MAPK1, CNTN2, NPB, CCR4, NFIL3, AIFM1,
EZH2, TOP1, HDAC1, SWAP70, NFKBIB, AGO2, TRIM5, EBAG9, LMO1, FAS, IMPDH1, MAG, SRY, FGR, PTER, SIGLEC7, ERAP1, HRH2, EGR2, NBPF8, MAF, SAMHD1, KLF10, TMEM132D, ARHGAP45,
CD53, POLR1D, MMP11, DOCK8, MIR17, EBI3, FSCN1, DPT, KLF2, CD207, IKBKB, BCL11A, RDX, MLH1, CD1A, MECOM, STAT2, CRTAM, TMSB10, HSPG2, MAPK3, TGFBR2, SERPINB9, ITGA2B, TCF7,
IRF6, IL2RB, CD99, ODC1, CANX, APRT, CTRL, CXCL5, GGT1, WNT3A, CMA1, APAF1, KRTAP1-3, NAAA, PTH, LGALS7, SEPTIN4, LRRC32, ART1, UEVLD, C1QBP, SMARCA2, GPI, KRTAP1-1, DIABLO,
FOXO1, TNFRSF9, CYP2E1, DAPP1, GSTP1, ADK, NFKB1, PI3, CLPS, DOCK2, GZMM, FBXW7, CTNNB1, NRP1, DHODH, PIDD1, CRNN, PGM3, AXIN1, RP9, IRF2, IL1R1, DCLRE1C, TNFRSF21, KLRC3,
HSPE1, PGK1, CTSB, BIRC2, H2BC7, H2BC4, ITGB3, SLURP1, XRCC4, CDK1, PLA2G1B, KLK3, MMP3, TPMT, BATF3, CCNB1, IKBKG, XCR1, CEACAM1, PLG, DHFR, IGHV1-2, FIP1L1, JAG1, CREBBP,
IL32, CTSD, XRCC3, ALYREF, VWF, LILRP1, CCL3L1, GZMH, JUND, SMAD2, NANP, AK5, CD3E, F2, IL12RB2, TNFRSF6B, ANK1, KMT2A, MCM8, PIM2, BAGE2, TGM2, SERPINA2, PRNP, APOH,
PF4, CARD9, CACNA2D4, MTHFR, TYMS, SMUG1, DOCK5, TRAF5, TLR6, RO60, ATP2C1, SMAD7, IFNAR1, IL33, DLL4, PTS, CTCF, RFX1, KIR3DL3, LAT2, CEACAM8, C3AR1, BCL2A1, CTSG, GRHL1,
IFNA17, TNFRSF25, CLEC2B, PDGFB, F9, SPART, GADD45A, SH2D2A, CTSL, FOLH1, TIPARP, RIPK1, RFX5, CYCS, CRKL, TPT1, IGHV1-69, RFXAP, IGHE, SAA1, MIR223, SEBOX, XPC, SERPINH1, NLRP3,
FSCN2, FANCA, MGAT5, FLNC, LOXL1, IFNA21, FXYD5, FSCN3, IL18RAP, HSPA8, MCF2, LILRA6, PPIG, CASP2, ADAM17, BRCA1, MRE11, FMR1, ITGB7, LAIR2, HMGA2, IFNL3, PPIB, GCSAM, TRIM45,
STXBP2, IGKV1D-42, FGL2, AR, ABO, SERPINB1, RGS1, FCRL3, CLEC9A, FLT1, FGF7, CASP10, CALCA, CLEC10A, SART1, PTGER4, TNFRSF10B, BSG, KIR2DS4, ALCAM, RAC2, MLLT1, MNT, MB, G6PD,
SLA, GLS2, CDSN, EGR3, IRAK4, WARS1, FGFR1, VIPR1, LAP3, ANPEP, TRADD, TEC, MMP10, RAD51, CLEC4A, UTY, GAB2, SORBS1, CNST, SOX11, DLK1, FCMR, JCHAIN, LTB4R, SERPINA9,
USH2A, SH2B3, TNFSF15, HBEGF, PDGFRA, FURIN, BANK1, FGF2, PIGT, CAMLG, HDAC7, THPO, FBLL1, CFLAR, ANXA1, XPO1, MMP1, GLS, MSH6, LSP1, CD82, LILRB4, TSC22D3, FUT2, VAV2,
ERCC1, TNFSF13, CCL24, PDPN, TADA1, PDE7A, RGMA, BECN1, LYVE1, MIB1, MDC1, IL18BP, CYGB, PTPRJ, ADCY2, IL10RA, CD96, HLA-DQA2, S1PR3, RDH11, ATG5, ADAM10, MERTK, TMEM11, LIG3,
C1GALT1C1, DICER1, ALOX5, DYNLT1, MSLN, SPHK2, LGALS4, RASA1, TRAF2, H2BC8, ENO2, HYLS1, PAG1, PDXK, PVR, DNMT3A, LATS1, IL23R, SLAMF7, SNRNP70, IL17RB, IL26, SP1, MAPK9, PROM1,
CRK, HDLBP, MIR146A, FCGRT, NUCLEOLIN, SGPL1, SH3BP2, H2BC6, H2BC10, MMP7, RPS6KB1, FLG, AQP4, HOXD9, IRF8, CSF2RA, FANCC, HOXA9, GP2, CD93, CIB1, SHPK, CCR9, IL33R, ZAP70,
TIAL1, XPA, CEACAM5, CTSA, MAGEA4, BDNF, POU2F2, PTPN2, CP, EPHX1, NFATC3, HLA-F, HCG4P11, H2BC26, H2BC18, H2BC9, CAV1, SHKBP1, H2BC5, GSR, HSD17B10, PDGFRB, LYST, TPBG, CD14,
GLYCAM1, RNGTT, RAD50, DAXX, HMGCR, JAG2, SKP2, H2BC1, TMSB4X, TYRP1, PIGR, WAPL, IRAK1, MNX1, CD101, ATL2, PLAU, DMD, OR10A4, SART3, CLEC3A, EIF2AK4, ADGRE5, EFNA5, PPY,
TCF4, CASP6, LAD1, ITGB1, CSF1, PGR, HDAC2, PHLDA1, HPSE, NIT1, CRH, PMS2, PXN, IZUMO1R, INSM2, TNFSF12, CHEK1, OGG1, FCRL5, GATA2, SPG7, IFITM1, TFG, TNC, S1PR5,
CNR1, KRT14, NOTCH4, CD300A, IL22RA1, AHCY, NFATC4, S100A8, MCL1, CDKN2B, NUP153, BANF1, RHD, NBN, GFAP, PRSS16, CAMKV, FKBP4, CLEC4M, MIR21, HCLS1, ISG20, VIT, HAVCR1, NOD1,
TOB1, HIF1A, TNFRSF17, NOTCH3, GPR183, PIM1, PRKD1, PCLAF, FERMT3, FGF1, ERAP2, IMPDH2, CASP7, CCL15, OSM, EPO, IGHJ6, SRGN, CREM, FCRLA, MTAP, PTK2B, CFH, DSG1, ETS2,
COL17A1, EPX, CFB, ZBTB32, RET, UMOD, IRGM, VAV3, MMP8, IFNL1, MAGEC1, SP100, HNRNPLL, HLA-DPA1, IL11, ITPR1, ARID3A, CYP2D6, LY96, RAB3IL1, EP300, IFT122, STIM2, IGBP1, SLC2A1,
PTHLH, DNM2, STAP2, FCRL1, TNFRSF4, VPREB1, CTSW, LONP1, CYLD, AFF1, PTPRCAP, EIF2AK3, RETNLB, LEPR, GTF2I, PFN2, TYRO3, TGM4, SIRT1, GPR176, CTAG2, APP, ELAVL1, IGHV3-21, AGER,
SHMT1, SERPINA5, LILRB2, SOCS5, H4C3, H4C2, H4C1, H4C6, H4C5, H4C4, H4C12, H4C11, H4C9, H4C8, PTGDS, H4C15, H4C14, H4C13, H4C16, SMPD1, AQR, S1PR4, SLC17A5, PAEP, ZP3,
CAMP, CFP, MFGE8, RAET1E, TBP, MECP2, PGM1, DGKA, IL17RA, ERCC5, ISG15, TAL2, PLVAP, BRCA2, NFKBIE, RAD21, PTCRA, JUNB, HFE, BCHE, KLRC4, THBS1, UNC93B1, IRX2, PSCA,
IAPP, CYP2D7, CYP1B1, BTNL2, RNASE1, CKAP2, SKP1, IL18R1, CCL16, APOB, PSMB11, NOG, CORO1A, SOX4, PPP3CA, TACR1, MMUT, CLTA, LRPAP1, ATR, PALLD, KHDRBS1, PKM, LAMP2, CLN3,
IGF2, IL15RA, PROK2, MCAM, SPTA1, IL13RA2, GRAP2, PDE6D, CLEC2D, RAPGEF1, GRAP, APOA1, MAGEA6, LIG1, GGT2P, GYPA, SEMA4A, PPARGC1B, PFN1, HRK, SIGLEC9, LCA10, GIMAP4, DDIT3, FOXO3,
TCL1B, FKBP5, SNRPD1, BIK, PPP3CB, EPOR, SIL1, PIK3CG, CHGA, NLK, FGF19, DAP, IGF1R, NF1, PPP2CA, TNIP1, MAML1, SMARCA4, IFI30, BID, ITPR3, SLK, DKK1, CAST, FANCD2,
GBA1, MBD4, HOXC4, CCL26, GHR, P4HB, MAGEA10, KDR, POLH, YME1L1, CORT, CYTH1, NUP98, GADD45B, ACHE, ENTPD1, BTN3A1, CHI3L1, TRPM7, NCF1, MGMT, TSC2, BMF, SOCS2, REV1,
GPR162, MMP12, CLTC, PFN4, LARS1, SDC4, LDHB, P2RY8, EIF2S1, DEF6, LARGE1, MYBL1, HLA-DMB, HDAC3, HVCN1, MACROH2A1, CFTR, MGAT4C, DGUOK, HK1, CIMIP1, HDC, ST6GAL1, MARCHF1, THBD,
CDKN2C, HLX, IFNGR2, GSTM2, PHF6, AXIN2, SFTPD, PMAIP1, HDAC11, MPIG6B, UBASH3B, PNMA2, C5, APBB1IP, SRPRA, MET, PSMA7, TCF7L2, GYPE, TREM1, C4A, APC, KLF13, IGLL1, NECTIN1,
DLEU2L, KMT2B, DTYMK, AKAP13, BCAR1, NKG7, RHCE, TBX1, MYOM3, RRM1, F2R, SDC2, HRH1, RC3H1, PTPN13, SERPINB6, SERPINC1, IL17RC, MACROH2A2, ASNS, NSG2, TGFB3, TLR10, APOBEC3D, SP3,
HPGDS, BAK1, FHL2, FCHSD2, EIF4EBP1, ASXL1, LILRA2, DHCR7, IL21R, FXN, EPHA2, PLEKHA2, RARRES2, CYP1A2, SCYL1, PTPN1, CMKLR1, CLEC6A, H2AC14, H2AC7, IGHG1, SPHK1, H2AC12, H2AJ, SMAD4,
S100B, BMX, RMND5A, PPARA, SERPINA4, HLA-DOA, SULT2A1, RFC1, MEFV, H2AC17, TCIRG1, PRLR, CXCL3, H2AZ2, PMP2, H2AB1, H2AB2, PRRC2A, CNR2, ID1, ADORA2A, OSMR, S100A4, H2AC11, GCH1,
MAPRE2, TAF8, TOX, IFNE, EIF4E, RARA, ANXA2, TSN, CYFIP2, CLEC12A, CXCL6, NCF1C, H2AC8, H2AC4, MTCP1, CLEC7A, CYP2B6, TNS1, ACTA1, CES1, GCK, DEFB4A, TIMP2, TERF1, MSMB,
ATF2, ZCCHC7, SERPINA6, RNASE2, CILK1, BST1, PTCH1, RNASEL, FKBP2, AIM2, TYMP, AXL, HLCS, PTPN7, TAP2, DNASE1, HMMR, ABCC1, ANG, FCER1A, DMBT1, SEMA7A, EFHD2, PPT1, CD5L,
DOK3, BTG1, PSEN1, POU2F1, ILF3, ATG7, FBL, POLDIP3, NFATC2IP, ART3, CD8B2, PAK1, MME, ADAM22, PICALM, HSF1, FOSL1, CCL23, NDUFAB1, PTPRN, NLRP10, SERPINA1, MAPT, SRF, DPP8,
FECH, IFIH1, IGKV3-20, TOP3A, SPNS2, PAK2, TAP1, ACAN, KAT2B, FCGR2C, CHRNA4, CA2, ELF4, ATP6V0A2, NEDD9, PIGN, PADI4, HSPA9, FBXO8, DEK, NOS3, EPHB6, OPRM1, GLA, HAVCR2,
STIL, CREG1, RARS1, TICAM1, FOLR1, SNRPA, PRDX5, TPI1, DLX3, IFI16, POT1, HYOU1, TREX1, IRF9, HRH4, NAMPT, VIPR2, LRP6, GFI1B, IRAK3, MAP3K20, KNG1, ZNF521, ROR1, IKZF3,
STK17B, AVIL, ABCC3, CHST4, MPL, CCRL2, PTGES, PGLYRP1, DUSP22, CCN2, HIVEP3, CYP27B1, SLC6A4, POLM, MAGT1, NSL1, VCL, ESX1, DOK1, UHRF1, NUDCD1, IL17C, PSTPIP1, NDUFB9, SNRPN,
ARHGEF1, TGFBR1, LDHD, RETN, PPP1CA, LGALS3BP, HNRNPC, GC, CDC25A, CHST2, GAA, H1-3, RNF19B, FLNB, NLRC5, LCN2, TRAT1, NHERF1, PPP4C, BCL9, BAG1, PIGB, PML, MUC5B, IGHD3-10,
CSN2, CYBB, ITPKB, IRS1, LDHA, FOXG1, CBS, WRN, SCGB1A1, IL4I1, IGFBP3, KRT16, WNT5A, DDX19B, GNA15, LOX, FPR1, CSF3R, BTN3A2, MT3, NLRC4, IBTK, ACKR5, IL9R, SSB,
HNRNPA2B1, ADCYAP1, PDE4B, MYCN, DUT, VSIG4, FBXL20, IGHV4-59, ACP2, GNA11, TET2, GPC3, PROS1, HIVEP2, CLEC4E, FUT1, NEDD4, DBNL, MSC, APCS, CTSE, H1-5, LGMN, ESR2, CDC25C,
TP63, ABCG2, TFCP2, PHB1, RUNX1T1, SP6, CTSK, CYSLTR1, CYP3A4, PPP1CB, CYTIP, FMNL1, NDN, LMNB1, MMP13, S100A7, CD200R1L, PPP5C, VEGFC, NHEJ1, RPS19, ACKR3, PPP3CC, BAG6, TBL1XR1,
ITGA3, MAL, HDAC6, MN1, SLC25A30, DDB1, CFI, EWSR1, ANXA4, E2F4, SCN10A, IFNLR1, BTG3, SH3BP5, GCNT1, CYP2C9, CDIPT, AIF1, GP5, MAGEA12, HSH2D, NPY, ERN1, KAT5, MAP2K3,
CUL5, LGALS8, CHD4, FES, PNPLA6, EEF1A1, AAAS, GAGE1, PTGDR, M6PR, SPPL2A, DUSP5, HSPA1A, SLC30A10, TNFRSF12A, LUM, PPP6C, SEPSECS, PPEF1, PKN1, CRYAB, GRP, MAP3K8, SIGIRR, RACK1,
NDFIP1, ARPP21, BGLAP, MMP14, PIBF1, TRAF4, A1BG, ITGAD, BAD, MRI1, MLLT10, DROSHA, RASGRP3, IL17F, ZNF395, ENPP2, APPL1, RYR1, RNF31, IL13RA1, IRS2, SCGB2A2, KNTC1, CHM, MYEF2,
IFIT1, RAET1L, CHST14, TSKU, BTG2, ZEB1, RALA, LY6K, TNFRSF10A, PPP2CB, PPP1R14A, SLPI, MTR, PNMA6A, PCSK9, SIGLEC14, UCKL1, IFNL2, MAGIX, CYP2A6, IKZF2, CSPG4, STING1, RBMS1, CRBN,
ARHGDIB, BBC3, FLNA, RGS16, FZD1, IMMT, ICA1, RORA, GAGE12I, RPL22, CXCL14, DCLK3, TLN1, IGHJ3, COPS5, BCAP31, ABCE1, IDS, TFPI, PGF, ST3GAL1, MATK, KLF4, SUV39H1, FKBP3,
PTAFR, PTMS, FANCB, BTNL9, AURKB, MSR1, CYP4V2, HBB, TJP1, KRT5, HBD, FPR2, LCT, CHRFAM7A, SUPT5H, MAP2K4, SLC52A3, UGCG, NR4A1, SYP, XAGE1B, ADSS2, IKZF4, MUC2, DTX1,
GMPS, SMARCC1, CAMK4, PPP1CC, IGKV3-15, ENTPD2, HARS1, PDCD4, LMAN1, GAD1, LITAF, CYB5R3, RAET1G, FHIT, HNRNPDL, FOXM1, DLG1, EMP2, FPGS, MST1R, HOXB4, BEAN1, PRIM1, DDB2, IL31RA,
TIRAP, DVL1, UBE2K, RAP1GDS1, FBXO10, USP36, ATP4A, NR4A2, FOLR2, DAPK1, HSP90AB1, YBX1, NOB1, TNFRSF11A, SPRYD3, CD2BP2, MBL2, OGT, ZKSCAN7, PKLR, INPP5A, NCR3, ELL2, IGLJ2, MARS1,
PLAT, DCTD, ATP12A, RUNX2, DCXR, DPP9, FKBP7, NKX2-3, FKBP9, COLQ, TARS1, APOBEC3H, HDAC4, CA9, NEU2, ADGRG6, ADSL, NAT2, NSD2, AMH, AHSG, IL1R2, BPIFC, LRP5, PDCD2,
DPYSL5, S1PR2, EEA1, TMC8, GNRH1, CFD, ELF3, BCOR, IVD, HAND1, AGA, CPN1, SERPINE1, RAB8A, SIAH1, FKBP6, TRPC3, STMN1, RPTOR, GAST, MAP4, NAA50, SFRP1, JPT1, IRAG2,
FOSB, STEAP1, PRDX1, ATF1, CD2AP, IGKC, POLL, DNASE1L3, TAB1, MAP4K2, JMJD6, BCL7A, SIVA1, P2RX5, RAP1A, TSNAX, DYRK1A, MAP3K7, TPP2, CSN3, HMGB2, GRK2, ST8SIA2, IDH2, SERPING1,
NPTN, SULT2B1, S100A12, SCGB1D1, PRKD2, OLR1, IL6ST, TIMP3, TH, PLK1, COX5A, REN, ADO, MED28, STYK1, APOBEC3B, LORICRIN, BRD4, DLEU1, NKTR, IL25, ITGB8, MIR19A, ALDH5A1, KPNA2,
YARS1, MAP2K1, GUCY2C, ATF3, BLM, ATRN, PC, CEBPG, ENDOG, LBP, SUPT6H, PSEN2, RFC2, UBE2N, TSG101, NR0B2, CD177, ENO1, NPRL3, SQSTM1, UCK2, PARP9, PDHX, SARS1, UCK1,
RANBP17, HOXA10, MAVS, PSMC6, ENGASE, UBD, FGFBP2, PSMB8, LRRC8A, CARD14, RENBP, VASP, SOS2, PTK2, SLC5A7, MUTYH, CDK7, FCRL6, RAP1GAP, ALDH1A2, HLA-DOB, SLC22A16, SEMA3A, NKAP, PHF11,
HNRNPU, THEMIS, PREP, USF2, SRRM1, HSPA14, RPS6, SLC2A2, FBXO17, PPAT, DR1, RASGRP4, RCAN1, HAX1, RCC1, BRD2, ARID5B, HMBS, TUB, KRT20, BACE1, TNFAIP8, GIP, ANXA6, BMPR2,
MAGEC2, EXO1, LIM2, CXXC5, DYNC1I2, COL4A3, SNED1, MMD, MPZ, GPR17, KRT8, IGHJ4, BNIP3, C9, REV3L, MEF2C, ITGB6, IGF2R, HNRNPL, PRDM2, RETREG1, IDH1, ZMYM2, HTRA2, ORAI3,
CMKLR2, GH1, JAM3, CD320, EEF1A1P6, BMP2, UNC119, TDG, IGHV3-11, LPL, FAF1, RASGRP2, EPB41, CDK8, SPARC, OCLN, PARP14, SLC71A2, MNDA, TRGV2, MSH3, PSIP1, TSPAN1, ADAM28, PRKCQ,
COL18A1, GPR83, HLF, IDE, ABCC8, IL19, MYOD1, AZU1, DRD3, IL17RE, FABP9, C1QA, TAF1, MYCL, GALT, MITF, CWC15, TALDO1, HAS1, YES1, EPHA4, MXD4, BMP4, CRLF1, ZNF35,
NPR1, ITCH, SET, HMGA1, FGFR3, HSPA5, MARK2, ALKBH1, TES, FLT3LG, BCL2L2, C1S, SRI, CEBPB, KDM6B, LAPTM5, PENK, PTBP1, CDH5, EFNB1, MINK1, ABCA1, FLOT2, NTS, IGKV1-39,
L1CAM, TOX4, DGCR8, GP6, LBR, STT3A, C1GALT1, LCP1, ABCB4, VIM, NT5C2, GJA1, VPREB3, CLEC16A, NME2, ZNF135, LDHC, HNRNPM, KCNA1, FMN1, PLAUR, TRGV3, LDB1, ASGR1, SLC30A8,
PSMB9, CEBPE, LPP, HNRNPA1, MTO1, ZFAT, IGLJ3, CSH2, RAD52, WNT1, TCN2, TRBV19, MMP25, MEF2D, PCSK7, TTC7A, TANK, MCM3, EPHB2, CHPF, CDH2, ADAMTS13, ELF1, ARRB1, FOXO4,
LPA, TPM1, PTPRK, PPP3R1, ELP1, TAAR8, DKK3, SUMO4, ATG16L1, TAFAZZIN, TXNIP, RHOA, ITGB4, HM13, PYGM, ORAI2, LTV1, GPR68, PRDX2, SDCBP, TENT4A, AKR1B1, F2RL1, FUS, PIAS3,
FOXJ1, COL1A2, SLITRK1, NCCRP1, FCRL2, HSPA1L, RCSD1, RANGRF, MIR221, SELENOS, CCK, KIF20A, AMD1, ASGR2, RANGAP1, IGHV3-74, FKBP10, MAEA, IGLC3, CELA3B, GALE, ERCC4, SMPD2, EPHA1, RPL7,
IGFBP2, MTRR, AGFG2, TRH, PRKD3, CLC, GNAI2, NUMB, TREML2, FAU, IL10RB, RICTOR, PFKM, SUCLG1, FEN1, TFF3, F11R, LAX1, SSX4, SSX4B, CHRNA1, MIXL1, NFKBIZ, SNHG12, CYP2C19,
C5AR2, SPA17, GADD45G, CST3, TBATA, PRKAR2B, HNF1B, CDKN2D, SDHD, MAP4K5, CLCF1, SNX27, SERPINB3, B4GALNT1, ERCC3, CD151, DPP7, OGDH, STAG2, IGHG2, AKTIP, ATMIN, SHH, SOX13, ALOX15,
MC1R, HAMP, AATF, SLC11A1, NEUROD1, DGKZ, CKLF, PARG, APEX1, CYBA, STK11, POLQ, EMC10, HNRNPK, UAP1, PYGL, GOLPH3, MAP2, CASP5, PLA2G2A, TRPV1, APOBEC3C, ALDH2, MDK, MAGEB2,
GNPTAB, POU2F3, ILF2, PON1, BAALC, TUBA1A, BCKDHB, F10, AMBP, IGSF6, MUSK, TRGV7, GIMAP2, VTCN1, TNFAIP2, PYGB, CD300LG, IFIT3, AURKA, EIF2AK2, GNGT1, CT45A1, ZFP36, AREG, MYL4,
MTDH, FGD1, MINDY3, DNASE2, STK4, HACE1, ICAM5, NCK1, CHKA, ARG2, IGLV3-19, MCRIP2, SHARPIN, TMC6, PLXNB1, TMEM176B, DEFA3, JAM2, ZDHHC23, GABARAP, KRT10, RBSN, GSN, PARVA, DHX9,
MCM7, IL22RA2, CCNG2, RPE, VCP, PLA2G4A, ACAT1, PTPRN2, PRKAR1A, TRIM22, ILK, TFE3, PIK3R2, CUL1, CBX5, MDH1, PDYN, AKT2, OAS1, HEBP2, NEXN, GNAQ, ADRA1D, KRT18, BCL6B,
CDKN1C, SNAP23, GAL, MYCT1, PLS3, SSX1, MAPKAPK2, NANOG, TRGV8, SHC1, UBP1, REEP5, UBE2S, IFITM2, KRT84, PDE4D, DES, BIRC7, RRAS, FRAT1, ZFX, PPARD, KCNAB2, GPR4, PTGS1,
MAP1LC3B, YJU2B, LALBA, PBX3, MIR93, MYBL2, PRELID1, ARHGAP32, MGP, PSMB5, CNOT2, PDIA3, OPA1, TBK1, ADA2, MYH6, CBFA2T3, CTTN, ATN1, FGF6, MAP3K14, IL12A, WDR76, CLEC1B, WIPF1,
IQGAP1, ERF, TINF2, SECTM1, FLOT1, WASH7P, IFNK, IL5RA, PGRMC1, PUM3, PZP, HUWE1, PIK3C2A, EPHB3, MIR210, PRDX6, KRT7, ABHD2, ANXA7, WASHC1, PYCARD, PPL, SPTB, PLK2, JUP,
SHB, PINX1, AP2M1, MTSS1, SH3KBP1, LYG1, SHMT2, TGFBI, EFNA1, HTT, CALD1, KLHDC8B, MYO5A, GHRL, NFE2L2, PEBP1, DDR1, RBM15, VHL, MYLK, RAD17, TPX2, G6PC1, WASH6P, AK7,
GML, ABL2, FLCN, DNAJB1, SELENBP1, SEM1, FLT4, MCM2, RPAP3, ANOS1, EDNRA, VDAC1, PLXND1, PMS1, CCKBR, POLI, SP110, RING1, PKD1, PRC1, CAMK2B, GLI2, CHEK2, ITPA, NPC2,
NAT9, MAP3K5, XPNPEP1, PAOX, ZFYVE9, NMU, PER1, LFNG, USF1, BCAP29, SMARCAL1, CCNH, SDF4, MCM4, CLDN1, PASD1, LILRA4, DRD5, C2, CCL28, ARF3, ELOC, NME3, SOX2, FAIM
